# balanol

Organism: Homo sapiens
Source: DSigDB
Evidence: Therapeutic Target Database

Inhibitor (10):
CSNK2A1, PRKACA, PRKAR2B, PRKCA, PRKCB, PRKCD, PRKCE, PRKCG, PRKCH, PRKCZ
